Organism: Homo sapiens
Source: KEA3, GTEx.coexp library
Content: genes co-expressed with the kinase across GTEx samples

Co-expressed genes (300):
MPZL1, SMARCE1, ABCA6, EVA1B, TIMP3, LZTS2, CAVIN3, CCN5, FKBP10, COL4A1, FBLN2, RAB34, OSBPL5, MMP14, TCF7L2, LRRC32, SLC66A3, MFAP2, SHOX2, C1QTNF5, FNDC3B, SCARF2, JAG1, MSC-AS1, ZBTB8A,
PTPN12, MAN2B2, CCDC50, PRSS23, YAP1, APOL3, ECM2, MARVELD1, BMP1, SERPING1, CFD, PLXDC2, DLC1, COL4A2, TSSC2, MICA, LAMA2, HSPG2, CYB5R3, MMP2, MFAP4, FADS3, ATP11C, HDAC7, PLXND1,
PRKAA1, ZNF618, RHBDF1, RSU1, OLFML2B, CAV1, FGF7, IFT52, GINM1, KIF7, MYO1C, DZIP1L, SRPX, AXL, ECSCR, MRC2, SNTB2, POGLUT3, RBMS2, DIPK2B, MMRN2, OLFML1, NR2F2, NBEAL1, CAV2,
ITGB5, MAP7D3, GRK5, FBLN5, CD99, SESTD1, DDAH2, TBX2-AS1, ARNT, EPS8, SYDE1, KLF7, VGLL3, TBX18, CLMAT3, ARHGAP1, UTRN, NRP1, STING1, CXCL12, EFEMP2, DNAJC13, TINAGL1, FBN1, ATL3,
RBM43, TCF7L1, CNTLN, SNX33, GJA4, PTPRG, CLEC14A, ELK3, CALHM2, EDNRA, ADAMTS10, CASP12, SWAP70, LINC01265, SH3PXD2B, TMTC1, PXDN, FKBP9, FMOD, TMEM35B, AOC3, TBX2, SAV1, EVC2, LAMB2,
COL18A1, LATS2, PALM2AKAP2, CSF1, FKBP7, UGGT2, ARHGEF17, RAB13, FBXL3, EBF1, GLT8D2, TNS2, CTTNBP2NL, RRAS, RASAL2, TGFBR2, TTC28, C1S, LIMA1, TCF12, CD276, CALHM5, PTPRM, TMEM43, NOTCH2,
TMEM109, EXT2, NAV1, CLIC4, CRIM1, LINC02875, TNXB, ROCK1, LAMC1, FAT4, ANXA5, SP3, MEOX2, CFAP97, PML, CYBRD1, SMAD5, TEX41, ADAMTS5, PLSCR4, CYTH3, TMEM204, GLIS2, DIAPH2, KIRREL1,
RAP1B, FAM87B, FGD5, EHD2, ACKR3, CTSK, COL5A2, PEAR1, EBF3, NID1, LHFPL6, DSE, SPRED2, PLEKHG2, KCTD10, SHC1, SORBS3, INPP4B, ANGPT1, NOTCH3, MAML2, CRTC3, ADAMTS12, AMOTL2, CD151,
LINC02202, ITPRIPL2, MYOF, COL14A1, UBE2Q2P1, RBMS3, EFEMP1, ESYT2, LRP1, ADCY4, DAB2, CRTAP, TGFBR3, CHSY3, PCDH18, NFATC4, WTIP, LETR1, DTWD1, COL6A2, SOX13, CD34, DCN, ESAM, REM1,
LAMA4, ACVR1, GNG11, EVC, ADCY3, SVEP1, LRRN4CL, GGT5, VGLL4, TBC1D2B, PKD2, GPX8, MYH9, OLFML3, PTGIS, ABCA9, PODN, TMEM255B, BICC1, GSN, ADGRA2, LEPROT, PLS3, OSMR, RNF217,
VASN, TSPAN4, ADAMTS2, PLPP3, SERPINF1, ANTXR1, RBMS1, ARHGAP29, LINC00028, SNX9, PEAK1, GPC6, HNMT, C1R, GNG12, SNED1, CAVIN1, PLAC9, PCDHB7, PICALM, APBB2, PXDC1, FBXL7, MXRA8, TIE1,
ISLR, NR2F2-AS1, PRRX1, TPM4, PCOLCE, GARRE1, ABI3BP, CHST14, TIMP2, IL6ST, LAMC1-AS1, SETMAR, ATF7, VIM, ECE1, SLC12A4, SLFN11, ERG, PARD3B, ATP8B2, ANGPTL2, FSTL1, SLIT3, SH3D19, PDGFRA

Kinase: PDGFRB (platelet derived growth factor receptor beta)
